Organism: Homo sapiens
Source: Harmonizome dataset NURSA Protein Complexes
Set type: protein complex
Association: protein-protein complex associations by identification of protein in complex recovered using IP-MS
Measurement: protein complex by immuno-precipitation followed by mass spectrometry

Genes (165):
ACACA, ACTB, ACTC1, ACTG1, ACTG2, ACTN4, ADNP, AGGF1, AHNAK, AKAP9, ALDH18A1, ALDOA, ALYREF, ANXA1, ANXA2, ANXA9, ATP5F1B, ATP6V1E2, BAX, CALM3, CALML5, CCAR2, CCT2, CCT5, CCT8,
CFL1, CLASP1, CLASP2, CLTC, CLTCL1, CREBBP, CSTA, DCD, DDX5, DIABLO, DIAPH2, DIDO1, DSG1, EEF1A1, EEF1A2, EEF1D, EEF1G, EFTUD2, ENO1, ENO2, EPRS1, FLII, FLNA, FLNB, FLNC,
FNBP4, GAPDH, GTF2H4, GTF2I, GYS1, H1-2, H2AC25, H2AC8, H2BC21, H4C4, HCFC1, HECTD3, HID1, HNRNPA1, HNRNPA2B1, HNRNPA3, HNRNPAB, HNRNPC, HNRNPD, HNRNPM, HNRNPR, HNRNPU, HRNR, HSP90AA1, HSP90AB1,
HSPA1B, HSPA1L, HSPA2, HSPA4, HSPA5, HSPA6, HSPA8, HSPA9, HSPB1, HSPD1, HSPH1, IARS1, IQGAP1, IRF2BPL, JUP, KAT7, KIF11, KPNB1, LGALS7B, LMNA, MAGED2, MATR3, MKI67, MORC2, MPO,
MSN, MYH11, MYH9, NCOA3, NFATC3, NFKB1, NFRKB, NONO, NPM1, NUMA1, PCBP1, PFN1, PIP, PKM, PLIN3, POLR1A, POLR1C, PPP1R13B, PRDX1, PRKAR2A, PSME3, RACGAP1, RBP7, RFC1, RILPL1,
RPLP0, RPLP2, RPRD2, RPS27A, RUVBL2, S100A8, S100A9, SCAF8, SEC16A, SEPTIN9, SERPINB3, SERPINB4, SF3B2, SFPQ, SMARCC2, SNRNP200, SRRM2, TAX1BP1, TCOF1, TLE3, TNIP1, TOP1, TOP2A, TOP2B, TPD52,
TPD52L1, TPR, TRIM28, TRPS1, TUBA1C, TUBA3E, TUBB, TUBB2A, TUBB3, TUBB4B, TUBB6, UBA52, VIM, XIAP, YWHAZ

Gene set: BL439 (NCOA3)
